# ODEVIXIBAT

Organism: Homo sapiens
Source: DGIdb

Targets (5):
- ABCB11 (ATP binding cassette subfamily B member 11): PharmGKB
- ATP8B1 (ATPase phospholipid transporting 8B1): PharmGKB
- JAG1 (jagged canonical Notch ligand 1): PharmGKB
- NOTCH2 (notch receptor 2): PharmGKB
- SLC10A2 (solute carrier family 10 member 2): inhibitor; ChEMBL, GuideToPharmacology
